Curated Gene Ontology annotations of one organism
Evidence codes: EXP inferred from experiment; IDA direct assay; ISS sequence or structural similarity

Golgi apparatus (cellular component, GO:0005794)
- S5S833 (Polypeptide N-acetylgalactosaminyltransferase): located in, ISS

membrane (cellular component, GO:0016020)
- A0A2C9JXL4 (Glycoprotein-N-acetylgalactosamine 3-beta-galactosyltransferase 1): located in, ISS

nucleus (cellular component, GO:0005634)
- RXR (Retinoic acid receptor RXR): located in, EXP PMID:15821117

glycoprotein biosynthetic process (biological process, GO:0009101)
- A0A2C9JXL4: involved in, IDA PMID:36677618

protein O-linked glycosylation via N-acetylgalactosamine (biological process, GO:0016266)
- S5S833: involved in, IDA PMID:23877648; involved in, IDA PMID:25338825; involved in, IDA PMID:31396754

ATP hydrolysis activity (molecular function, GO:0016887)
- P92179 (Actin, cytoplasmic): enables, ISS

N-acetylgalactosaminide beta-1,3-galactosyltransferase activity (molecular function, GO:0016263)
- A0A2C9JXL4: enables, IDA PMID:36677618

manganese ion binding (molecular function, GO:0030145)
- A0A2C9JXL4: enables, IDA PMID:36677618
- S5S833: enables, ISS

polypeptide N-acetylgalactosaminyltransferase activity (molecular function, GO:0004653)
- S5S833: enables, IDA PMID:23877648; enables, IDA PMID:31396754; enables, IDA PMID:25338825

Organism: Biomphalaria glabrata
